# protein localization to non-motile cilium

Organism: Danio rerio
Source: Gene Ontology annotations
Aspect: biological process
Evidence codes: ISS sequence or structural similarity

A process in which a protein is transported to, or maintained in, a location within a non-motile cilium.

Genes annotated directly (1):
- tulp3 (TUB like protein 3): involved in, ISS

Further genes annotated to more specific terms (4):
- lca5 (lebercilin LCA5)
- arl13a (ARF like GTPase 13A)
- arl13b (ARF like GTPase 13B)
- bbip1 (BBSome interacting protein 1)

Identifier: GO:0097499
Parent terms: is a protein localization to cilium
Child terms with annotated genes: receptor localization to non-motile cilium (3); protein localization to photoreceptor outer segment (1)
